# regulation of retrograde vesicle-mediated transport, Golgi to ER

Organism: Macaca mulatta
Source: Gene Ontology annotations
Aspect: biological process
Evidence codes: IEA electronic annotation

Any process that modulates the frequency, rate or extent of retrograde vesicle-mediated transport, Golgi to ER.

Genes annotated directly (1):
- RAB33B (RAB33B, member RAS oncogene family): involved in, IEA

Identifier: GO:2000156
Synonyms: regulation of cis-Golgi to rough endoplasmic reticulum transport; regulation of cis-Golgi to rough endoplasmic reticulum vesicle-mediated transport; regulation of cis-Golgi to rough ER transport; regulation of cis-Golgi to rough ER vesicle-mediated transport; regulation of retrograde (Golgi to ER) transport; regulation of retrograde transport, Golgi to endoplasmic reticulum
Parent terms: is a regulation of vesicle-mediated transport
Regulates: regulates retrograde vesicle-mediated transport, Golgi to endoplasmic reticulum
